microRNA set: mir-654
Organism: Homo sapiens
Source: miEAA, miRBase Family precursor

microRNAs (1):
- hsa-mir-654
